Organism: Gallus gallus
Source: Gene Ontology annotations
Aspect: molecular function
Evidence codes: IEA electronic annotation

Genes annotated directly (3):
- A0A8V0Z9H7: enables, IEA
- ACAD11: enables, IEA
- ACAD9: enables, IEA

GO term: very-long-chain fatty acyl-CoA dehydrogenase activity
Catalysis of the reaction: a very-long-chain 2,3-saturated fatty acyl-CoA + H+ + oxidized [electron-transfer flavoprotein] = a very-long-chain (2E)-enoyl-CoA + reduced [electron-transfer flavoprotein]. A very long-chain fatty acid has an aliphatic tail containing more than 22 carbons.
Identifier: GO:0017099
Synonyms: very long-chain-acyl-CoA dehydrogenase activity; very-long-chain acyl-CoA dehydrogenase activity
Parent terms: is a acyl-CoA dehydrogenase activity
